# translation activator activity

Organism: Sus scrofa
Source: Gene Ontology annotations
Aspect: molecular function
Evidence codes: IBA biological aspect of ancestor; IEA electronic annotation; ISS sequence or structural similarity

Any of a group of soluble proteins functioning in the activation of ribosome-mediated translation of mRNA into a polypeptide.

Genes annotated directly (6):
- ABCF1 (ATP binding cassette subfamily F member 1): enables, ISS
- BOLL (boule homolog, RNA binding protein): enables, IBA; IEA
- CTIF (cap binding complex dependent translation initiation factor): enables, IBA
- MIF4GD (MIF4G domain containing): enables, IBA
- PAIP1 (poly(A) binding protein interacting protein 1): enables, IBA; IEA
- RPS27L (ribosomal protein S27 like): enables, IEA

Identifier: GO:0008494
Parent terms: is a translation regulator activity
